Organism: Macaca mulatta
Source: Gene Ontology annotations
Aspect: biological process
Evidence codes: IEA electronic annotation

Genes annotated directly (1):
- LRRK2 (leucine rich repeat kinase 2): involved in, IEA

Further genes annotated to more specific terms (2):
EDNRB, MAP3K13

GO term: regulation of neuron maturation
Any process that modulates the frequency, rate or extent of neuron maturation, the process leading to the attainment of the full functional capacity of a neuron. This process is independent of morphogenetic change.
Identifier: GO:0014041
Parent terms: is a regulation of neuron differentiation; is a regulation of cell maturation
Regulates: regulates neuron maturation
Child terms with annotated genes: positive regulation of neuron maturation (1); negative regulation of neuron maturation (1)
